Organism: Caenorhabditis elegans
Source: Gene Ontology annotations
Aspect: biological process
Evidence codes: IBA biological aspect of ancestor; ISS sequence or structural similarity

Genes annotated directly (2):
- F46F11.1: involved in, ISS
- ttx-7: involved in, IBA

Further genes annotated to more specific terms (2):
- C54E4.5
- inos-1 (Inositol-3-phosphate synthase)

GO term: inositol metabolic process
The chemical reactions and pathways involving inositol, 1,2,3,4,5,6-cyclohexanehexol, a growth factor for animals and microorganisms.
Identifier: GO:0006020
Synonyms: inositol metabolism; vitamin Bh metabolic process; vitamin Bh metabolism
Parent terms: is a polyol metabolic process
Child terms with annotated genes: inositol biosynthetic process (2); inositol catabolic process (1)
